# Lysinuric protein intolerance

Organism: Homo sapiens
Source: Enrichr library Jensen DISEASES
Set type: genes associated with a disease
Resource: http://diseases.jensenlab.org/

Genes (12):
- MYH7 (myosin heavy chain 7)
- SLC3A1 (solute carrier family 3 member 1)
- SLC6A18 (solute carrier family 6 member 18)
- SLC7A14 (solute carrier family 7 member 14)
- SLC7A2 (solute carrier family 7 member 2)
- SLC7A5 (solute carrier family 7 member 5)
- SLC7A6 (solute carrier family 7 member 6)
- SLC7A7 (solute carrier family 7 member 7)
- SLC7A8 (solute carrier family 7 member 8)
- SLC7A9 (solute carrier family 7 member 9)
- TNIP3 (TNFAIP3 interacting protein 3)
- UPB1 (beta-ureidopropionase 1)
